Gene set: negative regulation of kinase activity (GO:0033673)
Species: Caenorhabditis elegans
Database: WormEnrichr library GO Biological Process AutoRIF Predicted zscore
Set type: genes predicted for the term from their co-expression with genes already linked to it

Genes (200):
cam-1, grk-1, fln-2, rgs-6, zfh-2, unc-44, mig-38, K10C3.4, jmjd-3.1, wnk-1, ncam-1, sam-10, mapk-15, chd-7, sup-37, jip-1, pde-3, plx-2, F33G12.6, unc-73, Y64G10A.7, cbp-1, dyn-1, fmil-1, dlg-1,
plx-1, vab-15, gei-4, lrch-1, lad-2, unc-13, ptp-1, shn-1, daf-3, pqn-41, egl-10, dpy-21, pqn-80, daf-19, F52G3.1, plc-1, C29H12.6, myrf-2, miz-1, F39C12.1, rbc-1, unc-2, unc-31, madd-2, dsh-1,
F10E7.9, pac-1, apa-2, syg-2, dep-1, hda-4, unc-33, coh-1, F57A8.1, W06H8.6, gpb-1, vab-1, ctbp-1, max-1, din-1, let-526, spc-1, unc-103, frm-7, C24A8.6, M02E1.1, F26F12.3, snx-27, unc-51, F46H5.4,
vab-3, qui-1, unc-26, mgl-3, scd-1, toca-1, sor-1, gei-8, zoo-1, afd-1, mpz-1, unc-79, let-19, ddr-2, nhr-4, unc-53, mig-10, gpa-7, syg-1, ncx-3, cpna-5, rgs-1, Y39G10AR.11, toe-4, dys-1,
alr-1, K05F1.6, zfp-1, ptp-3, dpy-22, hlh-30, sipa-1, unc-70, gbb-1, ten-1, ldb-1, Y97E10AR.1, slo-1, sma-9, bug-1, che-12, nhl-3, nlr-1, nhr-1, aex-3, unc-41, tol-1, dgk-1, rpm-1, bam-2,
che-3, rpi-2, unc-16, daf-1, gogo-1, set-16, hmr-1, jac-1, C35E7.4, dpy-27, M03C11.1, daf-5, unc-80, F54C8.6, egl-27, nsy-1, egl-30, lrk-1, sax-3, cls-3, rig-1, C52B9.8, jph-1, sea-2, dip-2,
lin-14, anoh-2, nrx-1, R04E5.8, twk-2, ddr-1, ttx-1, Y43F8C.3, cla-1, hpk-1, ceh-6, W03G11.4, olrn-1, ZK287.1, jnk-1, trk-1, lin-17, cnt-2, sad-1, cfi-1, B0198.3, Y54G2A.26, unc-10, dgk-3, lin-59,
mab-20, rbf-1, elks-1, syd-2, pitp-1, hif-1, ebax-1, trp-2, lrp-2, frm-3, inx-1, nca-2, wdfy-3, atg-2, F28E10.1, egl-19, magi-1, ckr-2, zag-1, baz-2, kpc-1, unc-34, egl-2, K09F5.6, syd-1
